general transcription initiation factor activity
Sus scrofa, Gene Ontology annotations

A molecular function required for core promoter activity that mediates the assembly of the RNA polymerase holoenzyme at promoter DNA to form the pre-initiation complex (PIC). General transcription factors (GTFs) bind to and open promoter DNA, initiate RNA synthesis and stimulate the escape of the polymerase from the promoter. Not all subunits of the general transcription factor are necessarily present at all promoters to initiate transcription. GTFs act at each promoter, although the exact subunit composition at individual promoters may vary.

Identifier: GO:0140223
Synonyms: basal transcription factor activity; general transcription factor activity; GTF activity
Parent terms: is a molecular_function
Child terms with annotated genes: RNA polymerase III general transcription initiation factor activity (9); RNA polymerase I general transcription initiation factor activity (4); RNA polymerase II general transcription initiation factor activity (36)
Aspect: molecular function
Evidence codes: IBA biological aspect of ancestor; IEA electronic annotation

Genes annotated directly (2):
- SLC2A12 (solute carrier family 2 member 12): enables, IBA
- DR1 (down-regulator of transcription 1): enables, IEA

Further genes annotated to more specific terms (45):
RRN3 GTF2B TAF11 TAF7 SNAPC4 A0A287ARI6 BRF1 CCNH GTF3C1 BRF2 TAF2 SNAPC2 TAF1C GTF3C3 TAF5 GTF2H3 TAF9 TAF6 GTF2E2 TAF4 GTF2E1 GTF2F1 TAF6L TBP GTF3C6
GTF2H2C A0A8W4FLZ6 GTF2A1 TAF7L SNAPC5 A0A286ZYL9 TBPL2 TAF9B A0A287BPL9 TAF12 A0A287B4W4 A0A8W4FA63 GTF2H4 TAF4B GTF3C4 A0A286ZZK3 GTF3C5 GTF3C2 TAF10 F1STP6
